Hereditary pancreatitis
Homo sapiens, DisGeNET, curated associations

UMLS: C0238339
Class: Disease or Syndrome

Associated genes (7):
- PRSS1 (serine protease 1): score 0.80; CTD, GENOMICS_ENGLAND, ORPHANET, UNIPROT; 13 papers
- SPINK1 (serine peptidase inhibitor Kazal type 1): score 0.80; CTD, GENOMICS_ENGLAND, ORPHANET, UNIPROT; 7 papers
- CTRC (chymotrypsin C): score 0.75; CTD, GENOMICS_ENGLAND, ORPHANET, UNIPROT; 7 papers
- CFTR (CF transmembrane conductance regulator): score 0.73; CTD, GENOMICS_ENGLAND, ORPHANET; 3 papers
- PRSS2 (serine protease 2): score 0.63; CTD, GENOMICS_ENGLAND, ORPHANET; 2 papers
- CPA1 (carboxypeptidase A1): score 0.51; GENOMICS_ENGLAND, ORPHANET; 3 papers
- CASR (calcium sensing receptor): score 0.30; ORPHANET; 1 papers
